Organism: Drosophila melanogaster
Source: FlyEnrichr library GO Biological Process 2018
Set type: genes annotated to a Gene Ontology biological process

Genes (34):
RtGEF, Csk, ds, jub, Strip, Smurf, Rassf, Schip1, Zyx, ex, Pez, Tao, ft, Mob4, Cka, kibra, Dlish, Pp2A-29B, par-1, Ack, Slmap, wap, Fgop2, mnb, dachs,
hppy, Git, mts, Mer, ed, Hipk, Fbxl7, Herc4, crb

Gene list: regulation of hippo signaling (GO:0035330)
